Organism: Aspergillus nidulans FGSC A4
Source: Gene Ontology annotations
Aspect: cellular component
Evidence codes: IBA biological aspect of ancestor; IEA electronic annotation

Genes annotated directly (4):
- ANIA_01635 (putative mRNA splicing protein (Prp39)): part of, IBA
- ANIA_02105 (mRNA splicing protein SMD1): part of, IBA
- ANIA_06681 (splicing factor u2af large subunit): part of, IBA; IEA
- ANIA_02007 (putative small nuclear ribonucleoprotein SmD3): part of, IBA; IEA

Genes annotated directly: part of, IEA (4):
ANIA_06142 ANIA_09362 AN1951 bbp

GO term: commitment complex
A spliceosomal complex that is formed by association of the U1 snRNP with the 5' splice site of an unspliced intron in an RNA transcript.
Identifier: GO:0000243
Parent terms: is a U2-type spliceosomal complex
